Organism: Homo sapiens
Source: Probes & Drugs

Targets (5):
- CHRNB2 (cholinergic receptor nicotinic beta 2 subunit): biochemical pActivity 5.81
- CHRNA4 (cholinergic receptor nicotinic alpha 4 subunit): biochemical pActivity 5.81
- CHRNB4 (cholinergic receptor nicotinic beta 4 subunit): biochemical pActivity 7.19; cellular pActivity 5.19
- CHRNA2 (cholinergic receptor nicotinic alpha 2 subunit): biochemical pActivity 7.82
- CHRNA3 (cholinergic receptor nicotinic alpha 3 subunit): biochemical pActivity 7.19; cellular pActivity 5.19

Compound: PD093154
